# MP_ABNORMAL_DECIDUALIZATION

Organism: Mus musculus
Source: MSigDB 2026.2.Mm, Mammalian Phenotype Ontology

atypical cellular and vascular changes occurring in the endometrium of the pregnant uterus just after the onset of blastocyst implantation; this process involves the proliferation and differentiation of the fibroblast-like endometrial stromal cells into large, polyploid decidual cells that eventually form the maternal component of the placenta; expected changes include the eosinophilic proliferation around arterioles after ovulation or progesterone action on endometrium which increases glandular epithelial secretion, stimulates glycogen accumulation in stromal cell cytoplasm, and promotes stromal vascularity (spiral arterioles) and edema

Members (18):
- Kdm3b (KDM3B lysine (K)-specific demethylase 3B)
- Dlgap5 (DLG associated protein 5)
- Tcf23 (transcription factor 23)
- Prlr (prolactin receptor)
- Ash1l (ASH1 like histone lysine methyltransferase)
- Greb1 (gene regulated by estrogen in breast cancer protein)
- Il11ra1 (interleukin 11 receptor subunit alpha 1)
- Prl8a2 (prolactin family 8, subfamily a, member 2)
- Pgr (progesterone receptor)
- Src (src proto-oncogene, non-receptor tyrosine kinase)
- Cbs (cystathionine beta-synthase)
- Wnt6 (WNT family member 6)
- Il15 (interleukin 15)
- Fkbp4 (FK506 binding protein 4)
- Fgfr2 (fibroblast growth factor receptor 2)
- Hmx3 (H6 homeobox 3)
- Ptgs2 (prostaglandin-endoperoxide synthase 2)
- Ncoa1 (nuclear receptor coactivator 1)

Exact source: MP:0003845
